Organism: Homo sapiens
Source: Enrichr library Orphanet Augmented 2021
Set type: genes associated with a disease
Resource: http://www.orphadata.org/

Genes (101):
- DPP3 (dipeptidyl peptidase 3)
- RAB35 (RAB35, member RAS oncogene family)
- SNAPC2 (small nuclear RNA activating complex polypeptide 2)
- BAX (BCL2 associated X, apoptosis regulator)
- RACK1 (receptor for activated C kinase 1)
- PGD (phosphogluconate dehydrogenase)
- LMAN2 (lectin, mannose binding 2)
- PPM1G (protein phosphatase, Mg2+/Mn2+ dependent 1G)
- TBL3 (transducin beta like 3)
- MTX1 (metaxin 1)
- TKT (transketolase)
- SHKBP1 (SH3KBP1 binding protein 1)
- EXOSC5 (exosome component 5)
- NADK (NAD kinase)
- ALYREF (Aly/REF export factor)
- ZNF581 (zinc finger protein 581)
- SNRPA (small nuclear ribonucleoprotein polypeptide A)
- UNC45A (unc-45 myosin chaperone A)
- FARSA (phenylalanyl-tRNA synthetase subunit alpha)
- RRP9 (ribosomal RNA processing 9, U3 small nucleolar RNA binding protein)
- PPP1CA (protein phosphatase 1 catalytic subunit alpha)
- RCC1 (regulator of chromosome condensation 1)
- TALDO1 (transaldolase 1)
- MRPL28 (mitochondrial ribosomal protein L28)
- ZNF598 (zinc finger protein 598, E3 ubiquitin ligase)
- UBE2S (ubiquitin conjugating enzyme E2 S)
- CDT1 (chromatin licensing and DNA replication factor 1)
- APEH (acylaminoacyl-peptide hydrolase)
- PRELID1 (PRELI domain containing 1)
- APRT (adenine phosphoribosyltransferase)
- SLC1A5 (solute carrier family 1 member 5)
- NDOR1 (NADPH dependent diflavin oxidoreductase 1)
- RFXANK (regulatory factor X associated ankyrin containing protein)
- POLD1 (DNA polymerase delta 1, catalytic subunit)
- ASF1B (anti-silencing function 1B histone chaperone)
- PPP4C (protein phosphatase 4 catalytic subunit)
- CCDC137 (coiled-coil domain containing 137)
- NRM (nurim)
- ENO1 (enolase 1)
- REEP4 (receptor accessory protein 4)
- RPL8 (ribosomal protein L8)
- PES1 (pescadillo ribosomal biogenesis factor 1)
- DDX49 (DEAD-box helicase 49)
- AGTRAP (angiotensin II receptor associated protein)
- DHX37 (DEAH-box helicase 37)
- G6PD (glucose-6-phosphate dehydrogenase)
- PTBP1 (polypyrimidine tract binding protein 1)
- SLC25A1 (solute carrier family 25 member 1)
- CORO1B (coronin 1B)
- SNRPB (small nuclear ribonucleoprotein polypeptides B and B1)
- ZDHHC12 (zDHHC palmitoyltransferase 12)
- DDX41 (DEAD-box helicase 41)
- PRKCSH (PRKCSH beta subunit of glucosidase II)
- ACTG1 (actin gamma 1)
- NCLN (nicalin)
- RPS2 (ribosomal protein S2)
- EIF5A (eukaryotic translation initiation factor 5A)
- TTLL12 (tubulin tyrosine ligase like 12)
- YDJC (YdjC chitooligosaccharide deacetylase homolog)
- GTF2F1 (general transcription factor IIF subunit 1)
- DDX54 (DEAD-box helicase 54)
- COLGALT1 (collagen beta(1-O)galactosyltransferase 1)
- TOP1MT (DNA topoisomerase I mitochondrial)
- EFTUD2 (elongation factor Tu GTP binding domain containing 2)
- GNB2 (G protein subunit beta 2)
- RNPEP (arginyl aminopeptidase)
- SLC39A1 (solute carrier family 39 member 1)
- KLF16 (KLF transcription factor 16)
- SIRT6 (sirtuin 6)
- WRAP53 (WD repeat containing antisense to TP53)
- DHX34 (DExH-box helicase 34)
- NOB1 (NIN1 (RPN12) binding protein 1 homolog)
- POLR2E (RNA polymerase II, I and III subunit E)
- AP2S1 (adaptor related protein complex 2 subunit sigma 1)
- SHMT2 (serine hydroxymethyltransferase 2)
- PUSL1 (pseudouridine synthase like 1)
- RPUSD1 (RNA pseudouridine synthase domain containing 1)
- PFN1 (profilin 1)
- GALK1 (galactokinase 1)
- ADISSP (adipose secreted signaling protein)
- MBOAT7 (membrane bound acylglycerophosphatidylinositol O-acyltransferase MBOAT7)
- SLC25A39 (solute carrier family 25 member 39)
- ARMC6 (armadillo repeat containing 6)
- SAPCD2 (suppressor APC domain containing 2)
- IMPDH1 (inosine monophosphate dehydrogenase 1)
- RCC2 (regulator of chromosome condensation 2)
- STX10 (syntaxin 10)
- MRPS34 (mitochondrial ribosomal protein S34)
- NOC4L (nucleolar complex associated 4 homolog)
- BRMS1 (BRMS1 transcriptional repressor and anoikis regulator)
- U2AF2 (U2 small nuclear RNA auxiliary factor 2)
- MED22 (mediator complex subunit 22)
- TRAF7 (TNF receptor associated factor 7)
- BCL2L12 (BCL2 like 12)
- CFL1 (cofilin 1)
- POC1A (POC1 centriolar protein A)
- PGLS (6-phosphogluconolactonase)
- RNF40 (ring finger protein 40)
- NPM3 (nucleophosmin/nucleoplasmin 3)
- SLC52A2 (solute carrier family 52 member 2)
- TACC3 (transforming acidic coiled-coil containing protein 3)

Gene set: Transketolase deficiency ORPHA:488618
